# body of caudate

Organism: Homo sapiens
Source: Harmonizome dataset Allen Brain Atlas Prenatal Human Brain Tissue Gene Expression Profiles
Set type: tissue
Association: gene-tissue associations by differential expression of gene across tissues
Measurement: gene expression by microarray

High expression (763):
TRIML2, PDE10A, EPHB1, EPHA4, DACH1, CNTNAP2, ORM2, IKZF1, STX19, RAI1, GPR149, ATXN1, AQR, MAJIN, MUC1, LCTL, KL, PMEPA1, TRDMT1, EBF1, MADCAM1, LDLRAD4, VPS35L, KRTCAP3, STAT4,
SPATA13, WDR17, PUM1, ZWILCH, GRK5, PDYN, FOXP1, FOXO1, HAPLN4, TYRP1, SKAP2, KLF5, PRR19, XCL2, ERF, NCOA1, LRMDA, PDE7B, TNFRSF17, DNAJC27, STRIP2, TEDC1, CNTN5, TRIM32, RXRG,
TBC1D31, MBD4, RARB, MZT1, ORM1, GTF2IRD1, NGEF, FLRT3, KCNA1, ROBO1, BRS3, RAB25, SYT10, IRF6, HOXD12, ASPDH, ZP1, DHX36, MYLIP, BIK, LRATD1, LOC729652, LOC100128239, GALNT3, CCDC88C,
ENOX2, DRD1, MME, GPC2, PRKCH, SERTAD4, GPR6, RYBP, ATP6V1E2, PLCB2, CARMIL1, ZNF236, FRAS1, YWHAH-AS1, STIM2, PTAFR, HSPB9, XCL1, ST8SIA3, SLC16A8, GRM3, SPATS2L, RGS2, MYC, FOXJ2,
COL6A6, PENK, DROSHA, TENM2, AMBRA1, UNC13B, KLHL13, TSPAN9, CHAT, NPB, UBE2D1, ASCL2, PDE4B, SEMA3F, MRTFB, ZNF473CR, CFTR, NAA15, RIMBP3, OR6C2, ZNF185, SLC19A4P, CFAP184, GPR88, MTSS1,
KCTD16, SETD3, LAMC2, ZFP1, RPS6KA5, JPH1, ADCY3, BEST1, ADORA2A, LAMP5, NPAS2, PROK2, ACTG2, CTAGE11P, ZNF467, TTN, AP1M2, CTDP1, HHAT, MAP7D3, GABPB1-IT1, P2RY1, RGS9, CXCL14, IKZF2,
CTAGE9, FAT2, EDA, MARVELD3, ANGPT2, DLX6, KCNJ5-AS1, MEX3A, ZSCAN12, RUNDC1, CREM, ONECUT2, KRR1, CCSER1, CLDN23, CTBP1-DT, NPY, WNT7A, WFDC2, FOXRED2, NBAS, CRABP1, CUZD1, KCNJ2, PIWIL4,
SECISBP2L, WNT10A, KLB, TMPRSS6, CFAP68, MC1R, TCF20, ADCY9, TGFA, PTGES, USP4, NUBPL, CNTNAP5, CRISPLD2, ZSCAN22, TRIQK, BEST3, SLC35F4, MAP3K1, TAS2R19, DCK, IGSF9B, LOC399900, UTP25, NALF2,
CLNK, CLEC16A, ZNF518B, GNE, OBSCN, LTV1, PCDHB11, SERPINI2, RAP1GAP, NANOG, TMEM70, MMP11, RASGEF1B, ALPL, SCTR, ONECUT3, ZNF521, CTAGE4, TENM3, KNOP1, RGS14, ASPNAT, RDH10, FIP1L1, PATJ,
FSCN2, LOC51145, ELMO1, TRIM8, MYO9A, SELENOV, FMC1, SMOC2, SDR42E1, ADAM23, PTPRM, BBOF1, FHDC1, CAD, STRN3, LOC729683, ZNF839, ISL1, ABCC2, TAMALIN, MGC45800, BANK1, GUCY1A1, TBL1X, RUSC2,
PTP4A3, HAR1A, ZC3H18, ZNF684, TLE1, ZDHHC24, PCDH10, TAC1, EPHA7, KIF25, ERCC4, UBAP2, MYO1C, INHBA, THAP1, LMLN, GNL2, GPR26, PAK6, ZBTB21, CGGBP1, RSPH14, CCL25, TESMIN, PDS5B,
MEX3C, DTNBP1, SKIL, TNRC6C, ABCA13, PER1, HMGA1, FHOD1, LY75, C3orf70, PCDHB4, FOXP2, KCNA5, NPFFR2, LEO1, SEL1L2, DPYS, FAT1, MEIS2, PRR7, ARHGAP36, ENPP4, STOX2, PLCL2, ZNF37BP,
CPNE5, THAP11, DNAJB5, LOC389332, GALK2, GCNT3, MTMR1, RNF32-DT, NRTN, PVR, AFG1L, PCDHB14, ALG10B, FRMD7, TRIM17, PLCXD3, SMAP2, PCED1B, KNG1, MAD1L1, PPP3CA, PLEKHG3, TMPRSS15, NREP, CDH9,
MVB12B, KRT23, EGR4, GLCCI1, TC2N, LOC100131532, PLK2, NIF3L1, CRY1, SLC19A3, SCP2, RAPGEF5, TOMM40, IL23A, KCTD1, CEACAM1, FBN3, SOCS2, ADRA1D, ZNF148, CATSPER4, CNOT3, ZMYM2, SYT6, UNQ6494,
LHX8, SVOPL, COQ2, KIRREL1, CXCL13, MACC1, TMEM231, TDRD9, ZNF668, ZMYND8, NPPB, CFAP276, TULP4, CEP19, ITSN2, PARD6B, GALP, RNASEH2B, KDF1, ULK1, ZNF48, ZNF22-AS1, PCDHGB2, ZP3, FAAH,
POC5, DBP, RIC8B, TBL1Y, TMEM196, ETFB, RAPH1, LOC283683, KPTN, MSANTD1, AMDHD1, RBMXL1, TUG1, LSMEM2, ABCB8, NUP58, CACNB2, SPINK1, SRGAP2C, FILIP1, KCNQ2, ARID1B, BBS9, RRP7A, SNHG14,
PDE1B, ZSWIM6, PBX3, INTS11, CRACDL, DUSP6, PCP4L1, CHRNE, RPP25, SCAI, TMEM102, NPR2, VSTM1, TNK1, TLE5, KRT15, SYT5, URGCP, NPR1, DNAJC2, RASA4CP, PPP2R2D, SLC22A1, MGC2889, STK32A,
HK3, NPHP4, ZBTB45, ADRA2B, ANKRD23, TAF4B, TKFC, CTC1, CLK4, CCDC106, HYDIN, LY6G5B, SH2D3A, EPOR, PPP3CA-DT, TMEM44, ABCG1, CSMD3, CELF1, AKAP13, CDIN1, NIPAL3, KIF26A, PIK3R4, PCDHB18P,
LOC644006, AKAP11, TUT4, LINC00265, GNL3, AP1G1, DNAH6, SLC35E2B, RASSF1, ZBED1, USP37, PRR12, TH, FAM78B, RAD21, RAB36, ABHD10, CNOT2, NAV1, CNN1, GDPD5, EIPR1, SPHKAP, YPEL2, PUM2,
CCDC126, BCL11B, STAU2, CENPO, NTRK1, EMSY, PRMT8, ST3GAL2, CES2, PPM1M, ZNF615, MYO1B, POU3F4, TES, PDRG1, PCSK2, RASGRP2, LINC00615, GRB10, KCNQ4, CORT, RRP7BP, STC1, TMEM91, FLJ38379,
CD8A, PCNX2, FOXP4, GRID1, CDS1, MAP10, DDN, CA5BP1, MAP3K7, PEX1, LOC642661, USP21, SH3RF2, TMPRSS3, RPA4, EID3, RIMS2, MARCHF9, VSTM2A, SCAND3, RPP38, MID2, EMILIN1, ESCO1, BLOC1S4,
CNTROB, MEIS1, PAQR5, RINL, SMOX, CNTNAP4, RHBDD1, TEX9, EIF2AK4, LOC401098, PPP1R27, WDPCP, ZNF473, SHB, CREBBP, THRB, SOX4, MMADHC, ALG6, RENBP, AMBN, MAPK13, CLDN12, NPRL2, PRKCD,
APOB, HCG4, LOC441268, ANKRD12, GALNT1, TARDBP, LOC100294391, PDK1, BRD2, ADAMTS2, SIPA1, DDX31, CLK2P1, ROBO2, DTX1, ZNF165, LOC728485, LINC01547, DCBLD2, PTGFRN, IL22RA1, REL, CPA6, NTN1, FAM90A12,
IBTK, KCNH1, ZNF764, ATRNL1, ATXN2L, CYP2E1, BLTP2, DNMT3A, CA11, GSTM2, TEX29, PTH, NOP14-AS1, GATAD2B, TANC2, DPYSL4, FZD3, MTUS1, RBM15B, PDCD1, TRIM33, CATSPERQ, MRI1, CHRM5, NLGN2,
DUSP15, MMP25, SMC6, SIX3, KAT6A, SFTA3, PCDHA9, AADAT, ASPG, CRABP2, IGSF3, ZNF624, DUSP5, JUP, NDN, ZNF26, SOWAHD, IFT70A, LOC729732, MAST3, LTN1, GCC2, DGCR2, SF3A1, LINC00597,
TMEM168, ADGRD1, C6orf132, ZNF710, NETO1, CACNA2D3, LOC441204, PAK1, DAPK1, KHDRBS1, FASTKD2, GNG7, DLGAP4, ZFHX3, ATXN3, CTDSPL2, MARS2, FOXJ3, JADE2, CYB561D2, LONP1, ZNF836, EFHC1, SERTAD4-AS1, F8A1,
PPP2R3B, ZRANB2, KDM6B, IFT122, UTP14C, ZNF304, SLC35H1, BMI1, CDK17, PIBF1, MORC2, AP2S1, VIPR1, ASIC1, BCAT1, PSORS1C1, ARL9, LOC729409, NFYA, CNN2, ACSF3, GGT8P, EREG, DLX5, TMCC1,
AZI2, ZNF502, RIMKLB, SLC4A9, DDX39B, NEB, PRKAR2B, GARIN5A, PPP1R9A, AFAP1, IL1RAPL1, IFT88, ATN1, MCPH1, XPO5, GABRB3, LOC100147773, SHPRH, SAG, MBNL1, QPCT, ZXDA, MACIR, ZNF596, RPS6KA2,
ARHGAP10, GUCY1B1, PGBD3, RCBTB1, ELOVL7, TSPAN2, RAB3A, FXR2, ZBED3, CFAP97, TBL1XR1, AIM2, AKAP9, TASOR, TYR, IPCEF1, RNGTT, SLC8A2, SIK3, IQCK, GALK1, FMNL1, HEY1, KLHL2, PRRC2B,
MCTP2, PCM1, LSM5, ZNF500, GMEB2, RIPOR2, PLP1, ATF7IP, IRAG1-AS1, FAM110A, ZNF84, NUDT11, RTF1, CAND2, CORO2A, FLJ20518, ASB8, BUD23, TDG, PTF1A, ZNF503, TAF6L, CHST2, CLEC1A, DCP1B,
SPON2, CYLC1, SFMBT1, SLX4IP, KMT2B, TMEM39B, ATP6V0A1, THRA, LINC01098, BCL9L, ELOA, ARF4, INTS6L

Low expression (583):
DYRK4, BAG1, MCUR1, TUSC1, LOC440434, ZBTB8B, IGDCC4, DOK1, CDADC1, CCDC167, RNF2, METRNL, CHPT1, PIGY, SPATA24, GLRX2, PEX2, HTATIP2, FAHD1, DUSP22, DDX52, LIMCH1, SSR3, REX1BD, TGFB2,
ASB13, TIMMDC1, HEBP2, ACOT9, FUCA2, PRR13, LRRC28, CBS, XBP1, CEBPB, HRH3, BHLHE22, HSD17B11, CCK, C22orf39, C1orf53, ALDH1B1, ANTKMT, RHCG, TPMT, PCDH9, C7, CALCOCO2, CPAMD8, MAST4,
GATAD1, HDAC8, NMRK1, SLC25A25, HADHA, LSS, CHP1, AMT, ACO1, LOC646719, HLA-K, NTF3, NRP2, TMEM192, CRPPA, GLDC, UEVLD, ZDHHC2, ADAMTS10, NHSL1, ANXA7, TMBIM1, GGTA1P, TTC39C, DCAF11,
HIVEP1, NCALD, RASA3, IZUMO4, CABCOCO1, SLC17A6, MRGPRX1, TSPAN5, RIOK3, PRDX4, CIBAR1P2, CCNDBP1, HMGN3, RAB29, GGCT, CCDC160, SLC17A3, MYRIP, ELAC1, DHX32, CNRIP1, SLC35G4, MLIP, KCTD15, CMBL,
HSD17B12, GLIDR, PROS1, OR8D1, PRCP, GPR135, CAP2, OTP, FXYD2, TBK1, CARD19, GNAI3, ZNF20, SLC34A1, SYCN, YAF2, LOC100270746, DCTD, NTNG2, FZD4, EBPL, BLVRB, SLC25A27, AIG1, ADCYAP1,
FPR1, KCNT2, GNAI1, CTSB, HAUS2, C1orf21, ZNF800, MASP1, CEP43, CCDC178, JMJD1C-AS1, UGGT2, CLDND2, DMRTA2, FTL, DLX3, TPPP3, CXXC5, TMEM14C, RAB4A, MRPS10, PTPN13, PGM2, PGAP3, RSPO3,
JMJD7-PLA2G4B, CLDN11, TMIE, MISP, ZNF544, RNF125, CD55, FGF2, YIPF6, MFRP, PPP1R14C, NFKB1, GARNL3, NFATC4, PDLIM4, LINC02875, TEN1, CEBPG, PALM2AKAP2, SLC35E3, KAZN, APOBEC3G, GYPE, SNX7, EBF4,
TNFRSF25, CISD2, GK, ACAT2, RNF182, GTF2IRD2P1, ZSCAN16, OR5L2, QTMAN, PODN, GDF6, MTERF2, HRCT1, PPIF, TYMSOS, DCUN1D2, CREB5, TRPV2, ACTL8, KLHL5, STX17-AS1, PPP2R5A, TNFAIP8, LINC03040, ITM2B,
HSPA1L, TRMT9B, CNGB1, TDRG1, SEZ6L, CIBAR1, AVEN, TM7SF3, ZNF114, CHRD, MAPKAPK2, NEUROD1, ELFN1, CARD14, TPTE2P1, OR5F1, CCDC159, AKAP14, NRN1, PEDS1-UBE2V1, TOX3, MICOS10, OTUD6A, TCEAL6, RPL8,
LPP, S100A6, ALOX15, SGMS1, ZNF81, ATP5ME, PRICKLE4, SYNJ2, PCCA, ALDH1A3, LOC613038, C12orf75, LHX9, WWC1, ELAVL4, ZDHHC12, TTC38, LOC643997, CIB2, LINC00900, MYOZ2, ILDR2, MKNK1, F11, ENTPD7,
SUN5, MT1F, MBOAT2, PDIA6, KLHDC7B, BAALC-AS2, KIF21A, AQP7P1, BAALC, GPX1, TRIM9, IFT57, PLA2G2A, RAB43, MGA, TSTD2, KCNS3, RABGGTB, PIAS3, FIBCD1, FHIP2B, SMIM14, ROBO3, NANS, SLC25A39,
HEBP1, SOX5, ITLN2, STAT1, PYDC1, VAMP8, ADAMTS13, NAB1, XAGE2, TPTE, MRGPRX4, MUC21, NGF, MGST3, KLHL14, DBH, KCNE1, GRK3, ANKRD9, TAS2R39, CFL2, TSPAN18, LINC01590, RETN, SRD5A3,
INPPL1, EN2, COX6A2, PSTPIP1, BTBD3, LYRM4, IFI6, MUSK, NEUROG2, ERCC6L2-AS1, CDKL1, PITPNC1, RNF181, ACTA1, OR52E2, ADI1, OBSL1, SLC11A2, CBLL2, GUCY2GP, GALNT6, NMNAT3, BCORP1, ST6GALNAC4, AHNAK,
ZNF57, TSPY1, ADCY7, KRTAP10-10, KCTD20, DCT, FAM181B, CEACAM20, CTSL, NHERF2, COA4, PKP3, INSIG1, SPRR1B, ROMO1, FOXE1, CTSL3P, LOC100132319, APOC3, PLEKHH3, AOC4P, KRTAP6-2, PPFIBP2, NEURL3, NFU1,
LHFPL2, IFI16, AGXT, SLC25A20, CR2, GFER, NXPH3, CYGB, IGSF23, CRTC2, CITED2, PSMG2, TOGARAM2, PDE1A, BCL6, MITF, TRARG1, CHST13, SEPTIN4, CNGA3, PRAMEF7, ATF7IP2, BMP6, SLC49A4, C3orf22,
CCL18, HYAL1, FAM217B, ICA1L, ANKRD2, UGGT1, CEMIP, SLC25A21-AS1, PCK2, NTAQ1, FXYD6, DPEP3, LRFN2, NUDT16, IL17A, EBI3, NR2F2, OR2T33, RGPD8, ARL15, NPAS3, SNRNP25, CFAP97D1, RPL36, GALNT15,
KRTAP12-4, TXN, FLOT2, COPS5, ACYP2, MORN5, ALDH3A2, TMEM119, OR10Q1, SRD5A1, LAMP2, HAMP, TMEM14B, SDF2L1, SUOX, LOC100289060, SCCPDH, KLHDC8B, MYL3, DHRS1, ZDHHC3, OR7E5P, LOC389831, RUSC1-AS1, NECAB3,
RAB8B, COA3, CLYBL, FAM219B, OR10J5, SLC25A21, PLAC1, PPIB, LINC01530, ESPN, FAM89A, GALNT5, SRY, CHRNB1, ZNF780A, ARHGEF3, STARD8, FMOD, MRPL57, HLA-F, KLHL40, TATDN3, OR10G3, OTULIN, CCDC34,
SPATA12, CD7, LINC00479, JAZF1, AP3B1, BMP8B, OLFML2B, ETV5, PGAP4, DNASE1L1, WBP2, RAB3D, ID2, WNT3A, EMC6, RADIL, DMRT2, DHRS11, KCNMB2, LOC100130700, OAZ3, FDPS, TMEM14EP, NKX3-1, LRRC4,
NAA10, ZNF662, P3H1, FCRLB, IRAK4, DBX1, BDKRB2, SNTB2, AIFM2, LCK, APOBEC4, ASL, CAPZA1, ANAPC11, RAD51C, LRRC75A, PP14571, PTH2, TMEM41B, OTULINL, PRKG2, LOC401021, TPTE2P6, NRG3, REEP2,
SLC30A5, PAGE4, NOX5, ZFP57, ZNF621, PVRIG, PHTF1, SPTLC1, CFHR5, IGF2, CCR10, CYP4Z2P, NUDT16L2P, MRPL41, IL7, REPS1, KCNC2, ARAP1, CTSC, ARHGEF28, KRT81, CFAP53, M6PR, ADGRG5, MGC12916,
ACAA2, MRPL20, MPST, C14orf93, EFHB, TSGA10IP, CABP2, DELE1, DPY19L1, MDP1, TMOD2, UFD1, RALA, TWSG1, AOX1, DNAJB1, OR2W5, NDUFS5P7, TMEM54, LOC392352, KIR2DL1, RAET1K, PHACTR2, HMGB3P24, COL13A1,
AVP, PSKH1, TESK2, PPBPP1, TNFSF4, ACKR5, GLYCTK, ELAVL2, GRK1, CIB1, SPDYE2, KRTAP5-1, SLC47A1, MRPL46, LOC400099, CIMIP2A, SCGB1A1, TNFRSF10C, GPAT2, ZNF613, KCNG4, PHLDB2, CCN2, HYCC1, DPH3,
OR8B8, SYTL4, TMX1, ACADS, ENO4, DENND11, KIR2DS4, COL23A1
